Organism: Homo sapiens
Source: TFLink, small- and large-scale evidence

Targets (2):
KDM5B, WNT4

Transcription factor: PAX9 (paired box 9)
